ASKR
Caenorhabditis elegans, WormBase anatomy annotations

one member of Amphid neurons, single ciliated endings, probably chemo-sensory; project into ring via commissure from ventral ganglion, make diverse synaptic connections in ring neuropil

Identifier: WBbt:0003883
Parent terms: is a lateral ganglion right neuron; is a ASK; is a head neuron; is a embryonic cell; part of amphid right sensillum
Child terms with annotated genes: amphid process (5)

Genes expressed here (115):
- ahr-1 (Aryl hydrocarbon receptor protein 1): WBPaper00013450
- arr-1 (Beta-arrestin arr-1): WBPaper00025173
- arrd-17 (Arrestin domain-containing protein 17): WBPaper00040739
- arrd-4 (Arrestin C-terminal-like domain-containing protein): WBPaper00060815; WBPaper00024994 | enriched, WBPaper00061340
- asna-1 (ATPase asna-1): WBPaper00029101
- bra-1 (MYND-type domain-containing protein): WBPaper00004784
- cam-1 (Tyrosine-protein kinase receptor cam-1): WBPaper00003851
- ceh-13 (Homeobox protein ceh-13): WBPaper00041920
- che-3 (Cytoplasmic dynein 2 heavy chain 1): WBPaper00004136
- ckr-1 (G-protein coupled receptors family 1 profile domain-containing protein): WBPaper00062141
- cng-2 (Cyclic nucleotide-binding domain-containing protein): WBPaper00043992 | enriched, WBPaper00061340
- cnx-1 (Calnexin): WBPaper00026928
- dac-1 (Dachshund homolog dac-1): WBPaper00024671
- daf-11 (Receptor-type guanylate cyclase daf-11;guanylate cyclase): WBPaper00003992; WBPaper00059441
- daf-22 (Non-specific lipid-transfer protein-like 2): WBPaper00052972
- daf-25 (Dauer abnormal formation protein 25): WBPaper00037836
- daf-28 (uncharacterized protein): WBPaper00052972
- daf-37 (G-protein coupled receptor daf-37): WBPaper00041157
- daf-38 (G-protein coupled receptor daf-38): WBPaper00041157 | enriched, WBPaper00061340
- dop-3 (Dopamine receptor 3): WBPaper00035993
- dyf-2 (WD repeat-containing protein dyf-2): WBPaper00028470
- dyf-3 (Clusterin-associated protein 1 homolog): WBPaper00024960 | enriched, WBPaper00061340
- eat-4 (Major facilitator superfamily (MFS) profile domain-containing protein;putative vesicular glutamate transporter eat-4): WBPaper00003349; WBPaper00044482; WBPaper00060815
- egl-4 (cGMP-dependent protein kinase;cGMP-dependent protein kinase egl-4): WBPaper00005774
- elpc-1 (Elongator complex protein 1): WBPaper00034713
- elpc-3 (Elongator complex protein 3): WBPaper00034713
- eri-6 (Enhanced RNAI (RNA interference)): WBPaper00032178 | enriched, WBPaper00061340
- eri-7 (Enhanced RNAI (RNA interference)): WBPaper00032178
- exc-7 (RRM domain-containing protein): WBPaper00058767
- flp-13 (SPSAVPLIRF-amide): WBPaper00024197
- flp-21 (GLGPRPLRF-amide): WBPaper00033058; WBPaper00050713
- frpr-3 (G-protein coupled receptors family 1 profile domain-containing protein): WBPaper00055102
- gcy-27 (Receptor-type guanylate cyclase gcy-27): WBPaper00027174; WBPaper00060815
- glp-1 (glp-1/Notch intracellular domain): WBPaper00041920
- gpa-11 (Guanine nucleotide-binding protein alpha-11 subunit): uncertain, WBPaper00060815
- gpa-14 (Guanine nucleotide-binding protein alpha-14 subunit): WBPaper00003465 | enriched, WBPaper00061340
- gpa-15 (Guanine nucleotide-binding protein alpha-15 subunit): WBPaper00003465
- gpa-3 (Guanine nucleotide-binding protein alpha-3 subunit): WBPaper00002707; WBPaper00060815
- hlh-29 (BHLH domain-containing protein): WBPaper00029063
- ida-1 (Receptor-type tyrosine-protein phosphatase-like ida-1): WBPaper00004433 | enriched, WBPaper00061340
- ift-81 (Intraflagellar transport protein 81 homolog): WBPaper00030726 | enriched, WBPaper00061340
- ins-35 (INSulin related): WBPaper00061409
- ins-39 (INSulin related): WBPaper00066807
- ins-5 (Putative insulin-like peptide beta-type 6): WBPaper00045617
- ins-7 (Insulin-like peptide 7;putative insulin-like peptide beta-type 4): WBPaper00041975
- inx-18 (Innexin): WBPaper00034741
- inx-19 (Innexin-19): WBPaper00029404; WBPaper00041675
- kin-29 (Serine/threonine-protein kinase kin-29): WBPaper00005098
- kqt-2 (Ion transport domain-containing protein): WBPaper00056217
- kvs-1 (BTB domain-containing protein): WBPaper00005801
- lin-29 (C2H2-type domain-containing protein;Zinc finger transcription factor lin-29): WBPaper00055982
- lin-41 (Protein lin-41): WBPaper00061922
- lite-1 (High-energy light unresponsive protein 1): WBPaper00046411
- mapk-15 (Mitogen-activated protein kinase 15): WBPaper00051560; WBPaper00053550 | enriched, WBPaper00061340
- mir-124 (ncRNA): WBPaper00035973
- mks-5 (Protein fantom): WBPaper00039789 | enriched, WBPaper00061340
- mls-2 (Homeobox protein mls-2): WBPaper00031565; WBPaper00060123 | enriched, WBPaper00061340
- myrf-1 (Myelin regulatory factor homolog 1, N-terminal): WBPaper00040293
- nlp-10 (Neuropeptide-Like Protein): WBPaper00004975
- nlp-14 (Neuropeptide-Like Protein): WBPaper00004975; WBPaper00042229
- nlp-3 (Neuropeptide-Like Protein): WBPaper00056096
- nlp-8 (SFDRMGGTEFGLM): WBPaper00004975 | enriched, WBPaper00061340
- nmgp-1 (Neuronal Membrane GlycoProtein): WBPaper00062210
- npr-11 (Putative neuropeptide Y receptor 11): WBPaper00059878
- npr-5 (G-protein coupled receptors family 1 profile domain-containing protein): WBPaper00033064
- odr-4 (Odorant response abnormal protein 4): WBPaper00003063; WBPaper00044965 | enriched, WBPaper00061340
- odr-8 (Ufm1-specific protease): WBPaper00044965 | enriched, WBPaper00061340
- osm-3 (Osmotic avoidance abnormal protein 3): WBPaper00002154 | enriched, WBPaper00061340
- osm-6 (Intraflagellar transport protein 52 C-terminal domain-containing protein): WBPaper00002980 | enriched, WBPaper00061340
- osm-9 (Ion transport domain-containing protein): WBPaper00002930
- pdf-1 (Pigment dispersing factor homolog pdf-1): WBPaper00035124 | uncertain, WBPaper00041718
- peli-1 (Protein pellino): WBPaper00040183
- pkc-2 (Protein kinase C;Protein kinase C-like 2): WBPaper00051513
- pnc-1 (nicotinamidase): WBPaper00035288; WBPaper00045161 | enriched, WBPaper00061340
- rgs-3 (RGS domain-containing protein;Regulator of G-protein signaling rgs-3): WBPaper00028963 | enriched, WBPaper00061340
- sax-7 (Fibronectin type-III domain-containing protein;Neuroglian): WBPaper00055062
- selt-1.1 (Thioredoxin reductase-like selenoprotein T homolog selt-1.1): WBPaper00051003
- sgk-1 (Serine/threonine-protein kinase sgk-1): WBPaper00013413
- skr-12 (Skp1-related protein): uncertain, WBPaper00053550
- snet-1 (Protein snet-1): WBPaper00037677
- snf-5 (Sodium-dependent transporter snf-5): WBPaper00042235
- sod-5 (Superoxide dismutase): WBPaper00032404
- sox-3 (Transcription factor sox-3): WBPaper00047042
- sra-7 (Serpentine receptor class alpha-7): WBPaper00002314 | enriched, WBPaper00061340
- sra-9 (Serpentine receptor class alpha-9): WBPaper00002314; WBPaper00050713
- srb-13 (Serpentine receptor class beta-13): WBPaper00051449 | enriched, WBPaper00061340
- srb-16 (Serpentine receptor class beta-16): WBPaper00051449
- srbc-64 (Serpentine Receptor, class BC (Class B-like)): WBPaper00035254; WBPaper00042256; WBPaper00044991
- srbc-66 (Serpentine Receptor, class BC (Class B-like)): WBPaper00035254; WBPaper00053872
- srd-23 (Serpentine Receptor, class D (Delta)): WBPaper00044991
- srg-2 (Serpentine receptor class gamma-2): WBPaper00002314 | enriched, WBPaper00061340
- srg-8 (Serpentine receptor class gamma-8): WBPaper00002314
- srh-56 (Serpentine Receptor, class H): WBPaper00059584
- srj-5 (Serpentine Receptor, class J): uncertain, WBPaper00053510
- srz-24 (Serpentine Receptor, class Z): uncertain, WBPaper00053510
- tax-2 (Cyclic nucleotide-binding domain-containing protein): WBPaper00002584 | enriched, WBPaper00061340
- tax-4 (Cyclic nucleotide-gated channel): WBPaper00002585
- tax-6 (Serine/threonine-protein phosphatase 2B catalytic subunit): WBPaper00005148
- tbb-4 (Tubulin beta-4 chain): WBPaper00036195
- trak-1 (HAP1 N-terminal domain-containing protein): WBPaper00031987
- trpa-1 (Ion transport domain-containing protein;Transient receptor potential cation channel subfamily A member 1 homolog): WBPaper00029313
- ttbk-3 (non-specific serine/threonine protein kinase): WBPaper00049337
- ttbk-6 (Inactive tau-tubulin kinase ttbk-6): WBPaper00049337
- ttx-3 (LIM/homeobox protein ttx-3): WBPaper00044605; WBPaper00060123 | enriched, WBPaper00061340
- ttx-7 (Inositol monophosphatase ttx-7): WBPaper00028886
- tub-1 (Tubby protein homolog 1): WBPaper00026699
- tyra-3 (G-protein coupled receptors family 1 profile domain-containing protein): WBPaper00038234
- ubh-1 (Ubiquitin carboxyl-terminal hydrolase): WBPaper00060977
- ubh-2 (Ubiquitin carboxyl-terminal hydrolase): WBPaper00060977
- ubh-3 (Ubiquitin carboxyl-terminal hydrolase): WBPaper00060977
- unc-103 (Cyclic nucleotide-binding domain-containing protein;Potassium voltage-gated channel unc-103): WBPaper00005799
- unc-36 (Voltage-dependent calcium channel unc-36): WBPaper00027747
- wrk-1 (Ig-like domain-containing protein): WBPaper00033047
- zig-4 (Zwei Ig domain protein zig-4): WBPaper00005064
- zig-5 (Zwei Ig domain protein zig-5): WBPaper00005064 | enriched, WBPaper00061340

Genes expressed here: WBPaper00024994 (4):
- dyf-11 (TRAF3-interacting protein 1)
- nphp-4 (uncharacterized protein)
- clc-6 (Clc-like protein)
- cank-26 (Cilia- and flagella-associated protein 157)

Genes expressed here: WBPaper00024994 | enriched, WBPaper00061340 (7):
C33A12.4, jbts-14, K07C11.10, maph-9, nphp-1, R102.2, Y55D5A.1

Genes expressed here: WBPaper00035424 (4):
ins-22 nlp-57 C39D10.5 srg-41

Genes expressed here: WBPaper00053510 (27):
srab-13 srab-3 srab-7 srab-8 srb-5 srh-142 srh-269 srh-62 srh-71 sri-26 sri-36 sri-39 sri-5 srn-1 srr-7 srsx-38 srsx-5 sru-1 sru-8 srv-27 srv-34 srv-5 srv-8 srw-108 srx-14
srx-4 str-261

Genes expressed here: WBPaper00053510 | enriched, WBPaper00061340 (4):
- srg-9 (Serpentine receptor class gamma-9)
- srg-4 (Serpentine receptor class gamma-4)
- srh-241 (Serpentine Receptor, class H)
- srd-36 (Serpentine Receptor, class D (Delta))

Genes expressed here: WBPaper00060123 (14):
ceh-30, ceh-39, ceh-48, ceh-58, ceh-41, ceh-38, ceh-89, ceh-21, ceh-74, ceh-44, ceh-100, ceh-88, vab-3, ceh-82

Genes expressed here: WBPaper00060815 (4):
- odr-1 (guanylate cyclase)
- unc-8 (Degenerin unc-8)
- sra-12 (Serpentine receptor class alpha-12)
- srb-6 (Serpentine receptor class beta-6)

Genes expressed here: enriched, WBPaper00061340 (262):
C01G12.7 F49D11.2 bbs-8 mksr-2 srg-6 tmem-107 cfap-36 fbxa-81 C31H2.3 B0222.1 xbx-4 klp-13 Y17D7B.10 C35E7.11 sri-47 Y23B4A.1 srd-50 F14D7.12 F55A4.3 Y66D12A.30 T05G5.5 nssp-63 flp-27 dylt-2 clec-103
rab-28 cmk-1 bbs-2 sru-3 odr-2 Y37E11AL.1 C54G6.2 F38E11.6 nhr-15 F59B10.2 nhr-50 nhr-272 ccep-290 Y47G6A.32 srh-72 nlp-61 F36F2.8 mks-2 C17H11.1 mks-3 aqp-12 npr-6 cert-1 snt-3 srh-67
srbc-8 arl-13 C27A2.8 cutl-7 tmem-231 hsp-16.20 lgc-20 T21D9.2 mks-1 nhr-166 T06G6.3 srg-7 mksr-1 fbxa-24 C44B11.1 srbc-60 cgt-1 srh-50 T05C12.8 pax-2 dyf-6 srbc-43 gpa-18 F19G12.11 F58B4.6
ttc-39B pghm-1 srbc-83 F47G4.5 gpc-1 C10E2.5 che-11 bbs-5 fbxb-115 hot-4 wdr-54 nhr-163 fbxc-53 F44G4.7 Y102A11A.9 dyf-1 srab-26 odr-3 C05C12.5 C30H6.12 F10D7.4 dmd-6 sphr-1 frpr-10 srbc-51
ifta-2 C36C9.5 F19G12.3 srh-68 nhr-183 C03C10.5 cyp-33C8 F10E9.1 tctn-1 E02A10.3 srv-2 nhr-214 H04J21.1 nhr-283 F53G12.4 Y22D7AL.16 dyf-7 nhr-45 dyf-18 K01A12.2 anoh-1 nhr-258 osm-1 Y53G8AM.4 ceh-57
F18E9.1 F59A7.14 R01H2.8 msp-45 K01A12.4 nhr-51 nhr-158 K11C4.2 ZC132.11 daf-10 Y26D4A.17 ZC190.6 sre-7 srr-4 F38B2.2 wdr-60 F35C11.4 C16C10.9 srab-18 Y53G8AL.1 F48E3.9 nekl-4 cls-1 nhr-230 T02G5.3
ace-2 xbx-1 K04F10.2 twk-13 H10D18.1 kcnl-2 nekl-1 C51E3.10 srd-54 nhr-213 irld-2 Y51H7BR.8 ptp-8 rgs-2 che-13 Y38H6C.24 srg-5 nlp-16 R02F11.2 gst-40 nssp-38 hsp-16.41 C48B4.3 sri-48 cla-1
B0361.4 T19D2.3 gpa-1 ift-20 zchc-1A F13E6.2 fbxc-20 srt-69 rgs-7 rpi-1 C33A12.3 ZK287.1 K02E10.7 nhr-281 ZK813.5 cfap-20 sbt-1 R10H10.4 nlp-79 fbxb-114 nhr-63 npr-18 cdkl-1 F38A5.8 nhr-52
tmem-17 uba-1 mks-6 gasr-8 osm-5 ZK856.14 nssp-83 apt-9 scd-2 del-3 ceph-41 F46H5.5 Y106G6H.13 xbx-3 T13C2.7 snt-5 che-2 sipa-1 F16C3.3 T23F2.3 dyf-5 bbs-1 ptb-1 hsp-90 F09E5.12
nssp-58 sox-4 F16C3.2 dyf-13 ift-139 Y37D8A.6 Y26D4A.5 dyf-19 ZC13.2 srh-44 bbs-4 Y113G7B.11 F01E11.3 sym-3 glb-25 ift-74 C56E10.3 nhr-140 nhr-139 R07E5.17 C23G10.10 F38B7.10 C42D8.9 dhhc-11 C10A4.4
T06C12.12 arl-3 F14B6.2 F58F9.1 cyp-33C4 nssp-85 T10B5.4 bbs-9 C43H6.6 osm-12 ZK792.7 C35E7.2

Further genes annotated to more specific terms (3):
arrd-6, hda-4, pam-1
